Organism: Homo sapiens
Source: DisGeNET, all sources
Class: Disease or Syndrome

Score 0.1 to 0.3 (1):
- CCL2 (C-C motif chemokine ligand 2)

Score below 0.1, mostly text-mined (41):
SFTPD CEL CRP IL6 IL10 MBL2 PTX3 TNF EOMES SLC27A5 ADAMTS13 PARP9 CELP CYBB CYP51A1 MTOR IFNA1 IFNA13 IFNG IL1A IL1B IL1R1 IL1RN IL2 IL4
CXCL8 ITGAM RAG1 TLR2 TLR4 TNFRSF1A TNFRSF1B EPX AKR1A1 WDHD1 TBX21 MBL3P COPD CCR2 LINC01672 PERCC1

Disease: Invasive Pulmonary Aspergillosis
UMLS: C0276653
